# negative regulation of protein localization to cilium

Organism: Bos taurus
Source: Gene Ontology annotations
Aspect: biological process
Evidence codes: IBA biological aspect of ancestor; IEA electronic annotation; ISS sequence or structural similarity

Any process that stops, prevents or reduces the frequency, rate or extent of protein localization to cilium.

Genes annotated directly (2):
- GDI2 (GDP dissociation inhibitor 2): involved in, ISS; IEA
- LZTFL1 (leucine zipper transcription factor like 1): involved in, IBA; IEA

Further genes annotated to more specific terms (1):
GRK2

Identifier: GO:1903565
Synonyms: down regulation of protein localization to cilium; down-regulation of protein localization to cilium; downregulation of protein localization to cilium
Parent terms: is a regulation of protein localization to cilium; is a negative regulation of protein localization
Regulates: negatively regulates protein localization to cilium
Child terms with annotated genes: negative regulation of protein localization to ciliary membrane (2)
